Compounds and their targets, DrugCentral
Organism: Escherichia coli

pemetrexed: Thymidylate synthase (thyA; pIC50 5.96; enzyme)
pyrimethamine: Dihydrofolate reductase (dfrA17; pKi 8.92; enzyme)
raltitrexed: Dihydrofolate reductase (dfrA17; pIC50 4.64; enzyme)
raltitrexed: Thymidylate synthase (thyA; pIC50 5.28; enzyme)
secnidazole: 3-oxoacyl-[acyl-carrier-protein] synthase 3 (fabH; pIC50 4.55; enzyme)
sulbactam: Beta-lactamase (SHV-11; pIC50 5.62; enzyme)
sulbactam: Beta-lactamase (blaSCO-1; pIC50 5.21; enzyme)
sulbactam: Beta-lactamase OXA-1 (bla; pIC50 4.66; enzyme)
sulbactam: Beta-lactamase SHV-1 (bla; pIC50 5.41; enzyme)
sulbactam: Beta-lactamase TEM (bla; blaT-3; blaT-4;; inhibitor; mechanism of action; pKi 6.1; enzyme)
tazobactam: Beta-lactamase (blaSCO-1; pIC50 8; enzyme)
tazobactam: Beta-lactamase (blaTEM-125; pIC50 6.62; enzyme)
tazobactam: Beta-lactamase (blaUOE-1; pIC50 8.7; enzyme)
tazobactam: Beta-lactamase SHV-1 (bla; pIC50 6.65; enzyme)
tazobactam: Beta-lactamase TEM (bla; blaT-3; blaT-4;; inhibitor; mechanism of action; pIC50 6.602; enzyme)
tetroxoprim: Dihydrofolate reductase (dfrA17; pIC50 7.74; enzyme)
tobramycin: Macrolide 2'-phosphotransferase II; Macrolide 2'-phosphotransferase II protein MphB; Macrolide 2-phosphotransferase, mph(B) (mphB; pKm 5.824; enzyme)
trimethoprim: Dihydrofolate reductase (dfrA17; pKi 8.89; enzyme)
trimethoprim: Dihydrofolate reductase type 1 (dhfrI; pIC50 6.3; enzyme)
trimetrexate: Dihydrofolate reductase (dfrA17; pIC50 8.15; enzyme)
